# pyrimidine ribonucleotide biosynthetic process

Organism: Gallus gallus
Source: Gene Ontology annotations
Aspect: biological process
Evidence codes: IBA biological aspect of ancestor

The chemical reactions and pathways resulting in the formation of a pyrimidine ribonucleotide, a compound consisting of nucleoside (a pyrimidine base linked to a ribose sugar) esterified with a phosphate group at either the 3' or 5'-hydroxyl group of the sugar.

Genes annotated directly (1):
- DHODH (dihydroorotate dehydrogenase (quinone)): involved in, IBA

Further genes annotated to more specific terms (19):
- UMPS (uridine monophosphate synthetase)
- UCKL1 (uridine-cytidine kinase 1 like 1)
- UPP1 (uridine phosphorylase 1)
- NME5 (NME/NM23 family member 5)
- AK9 (adenylate kinase 9)
- NME2 (NME/NM23 nucleoside diphosphate kinase 2)
- CAD (carbamoyl-phosphate synthetase 2, aspartate transcarbamylase, and dihydroorotase)
- NME1 (NME/NM23 nucleoside diphosphate kinase 1)
- UCK1 (uridine-cytidine kinase 1)
- NME6 (NME/NM23 nucleoside diphosphate kinase 6)
- CTPS2 (CTP synthase 2)
- CTPS1 (CTP synthase 1)
- CDA (cytidine deaminase)
- LOC776992 (uridine-cytidine kinase-like 1-like)
- NME3 (NME/NM23 nucleoside diphosphate kinase 3)
- NME8 (NME/NM23 family member 8)
- UCK2 (uridine-cytidine kinase 2)
- CMPK1 (cytidine/uridine monophosphate kinase 1)
- NME7 (NME/NM23 family member 7)

Identifier: GO:0009220
Synonyms: pyrimidine ribonucleotide anabolism; pyrimidine ribonucleotide biosynthesis; pyrimidine ribonucleotide formation; pyrimidine ribonucleotide synthesis
Parent terms: is a pyrimidine nucleotide biosynthetic process; is a pyrimidine ribonucleotide metabolic process; is a ribonucleotide biosynthetic process
Child terms with annotated genes: UMP biosynthetic process (8); UDP biosynthetic process (4); UTP biosynthetic process (7); CTP biosynthetic process (12); CMP biosynthetic process (3); pyrimidine ribonucleotide salvage (5); CDP biosynthetic process (2)
